Coenzyme A
Homo sapiens, Harmonizome dataset MW Enzyme Metabolite Associations

A thiol comprising a panthothenate unit in phosphoric anhydride linkage with a 3',5'-adenosine diphosphate unit; and an aminoethanethiol unit. (Chemical Entities of Biological Interest Ontology, CHEBI_15346)

Link: https://www.kegg.jp/entry/C00010
Set type: metabolite
Association: protein-metabolite associations from low-throughput or high-throughput metabolomics studies
Measurement: association by data aggregation

Genes (100):
CHAT, FASN, CERS5, DLST, HMGCS2, ALAS2, ACSL3, SCP2, LPCAT2, PPT1, GCAT, SPTLC2, CERS6, DBT, ACLY, CERS3, CS, NAT2, ACAT1, GNPAT, ELOVL3, DLAT, GPAT2, GLYAT, MBOAT7,
DGAT2, ACSM4, NAT1, ACOT12, ELOVL5, AGPAT3, LCLAT1, ACAA1, ELOVL6, TAFAZZIN, SUCLG2, NAGS, HMGCR, GDF1, LPCAT1, ACSL4, ACSS1, HADHB, ELOVL4, AGPAT1, PDHA1, ACSM2A, PIGW, FAR2, PDHB,
ELOVL2, GNPNAT1, AANAT, ACAT2, ACSL6, MBOAT1, ACSL5, ALAS1, ACSL1, SAT1, LPCAT3, CPT1B, ACSM2B, ACSS3, OGDH, ACAA2, THEM4, AASDHPPT, SPTLC1, FAR1, AGPAT4, SOAT1, LPGAT1, HGSNAT, CERS2,
ELOVL1, AGPAT2, CPT2, ACSS2, AGPAT5, SUCLA2, DHTKD1, CRAT, GPAM, ACSM1, ACSM5, BAAT, PORCN, DGAT1, ELOVL7, COASY, DLD, HMGCS1, SUCLG1, SLC27A5, CPT1A, ACOT8, MBOAT2, HIBCH, ALDH6A1
